Organism: Homo sapiens
Source: Harmonizome dataset CORUM Protein Complexes
Set type: protein complex
Association: protein-protein complex associations from curated complexes
Measurement: association by literature curation

Genes (9):
ACTB, CYFIP1, DNM1, HSPA8, NCKAP1, PFN2, ROCK2, SYN1, SYN2

Gene set: Profilin 2 complex
Link: http://mips.helmholtz-muenchen.de/genre/proj/corum/complexdetails.html?id=2300
